# Trophectoderm

Organism: Homo sapiens
Source: Enrichr library Jensen TISSUES
Set type: genes or proteins expressed in a tissue or cell type
Resource: http://tissues.jensenlab.org/

Genes (12):
- AMOT (angiomotin)
- AP1S2 (adaptor related protein complex 1 subunit sigma 2)
- ATP1B3 (ATPase Na+/K+ transporting subunit beta 3)
- CGN (cingulin)
- PARD6B (par-6 family cell polarity regulator beta)
- RPL7L1 (ribosomal protein L7 like 1)
- RRP7A (ribosomal RNA processing 7 homolog A)
- SETDB1 (SET domain bifurcated histone lysine methyltransferase 1)
- SF3B6 (splicing factor 3b subunit 6)
- SLC7A2 (solute carrier family 7 member 2)
- TEX26 (testis expressed 26)
- TRD-GTC9
